Organism: Homo sapiens
Source: Probes & Drugs

Targets (6):
- DRD4 (dopamine receptor D4): cellular pActivity 6.85
- ADRB2 (adrenoceptor beta 2): cellular pActivity 6.38
- ADRB1 (adrenoceptor beta 1): cellular pActivity 6.1
- DRD2 (dopamine receptor D2): cellular pActivity 6.96
- DRD1 (dopamine receptor D1): cellular pActivity 6.37
- DRD3 (dopamine receptor D3): cellular pActivity 7.21

Compound: PD133286
